microRNA: cfa-miR-8791a
Species: Canis lupus familiaris
Database: miRDB v6.0
Method: targets predicted by MirTarget, scored from 50 to 100; a score above 80 is most likely real

Predicted targets, score 80 to 90 (2):
HIPK1 KDELR1

Transcript models since retired from RefSeq, score 80 or more (6):
XM_005630629, XM_005630630, XM_005630631, XM_005630632, XM_014107199, XM_844879
